EP400 (E1A binding protein p400) (part 1 of 5)
Homo sapiens, GTRD 20.06

Method: at least one ChIP-seq meta-cluster of the factor in the promoter, -1000 to +100 bp from the transcription start site

Bound genes (14140):
A1BG, A1BG-AS1, A2M, A2M-AS1, A3GALT2, AAAS, AACS, AADAT, AAGAB, AAK1, AAMDC, AAMP, AANAT, AAR2, AARS1, AARS2, AARSD1, AASDH, AASDHPPT, AATF, ABCA1, ABCA10, ABCA11P, ABCA17P, ABCA3,
ABCA5, ABCA7, ABCB10, ABCB6, ABCB7, ABCB8, ABCB9, ABCC10, ABCC5, ABCC5-AS1, ABCC8, ABCD1, ABCD4, ABCE1, ABCF1, ABCF2, ABCF3, ABCG1, ABCG4, ABHD10, ABHD11, ABHD12, ABHD13, ABHD14A, ABHD14A-ACY1,
ABHD14B, ABHD16A, ABHD17A, ABHD17C, ABHD18, ABHD2, ABHD3, ABHD5, ABHD6, ABI1, ABI2, ABITRAM, ABL1, ABL2, ABLIM2, ABR, ABRAXAS1, ABRAXAS2, ABT1, ABTB1, ABTB2, AC000035.1, AC000120.1, AC000403.1, AC001226.1,
AC002094.4, AC002101.1, AC002310.2, AC002310.4, AC002456.1, AC002470.1, AC002511.1, AC003102.1, AC003982.1, AC004052.1, AC004156.1, AC004233.1, AC004233.2, AC004263.1, AC004706.1, AC004771.3, AC004771.4, AC004803.1, AC004839.2, AC004852.2, AC004895.1, AC004908.2, AC005224.1, AC005225.2, AC005229.4,
AC005280.1, AC005288.1, AC005332.1, AC005332.4, AC005342.1, AC005342.2, AC005379.1, AC005523.1, AC005540.1, AC005606.2, AC005609.5, AC005696.1, AC005779.2, AC005786.2, AC005837.4, AC005972.1, AC005972.3, AC006026.3, AC006041.1, AC006115.1, AC006116.9, AC006157.1, AC006299.1, AC006449.6, AC006482.1,
AC006483.2, AC006511.4, AC006547.2, AC007029.1, AC007250.1, AC007272.1, AC007342.5, AC007375.3, AC007493.2, AC007563.2, AC007610.2, AC007686.3, AC007881.3, AC007950.2, AC008060.2, AC008403.3, AC008406.3, AC008522.1, AC008543.5, AC008572.1, AC008592.4, AC008608.2, AC008622.2, AC008686.1, AC008734.2,
AC008735.2, AC008750.5, AC008759.3, AC008763.1, AC008764.6, AC008764.7, AC008808.1, AC008808.2, AC008945.1, AC009061.1, AC009097.4, AC009118.2, AC009126.1, AC009133.2, AC009133.4, AC009134.1, AC009163.7, AC009309.1, AC009403.2, AC009495.3, AC009570.1, AC009812.1, AC009812.3, AC009961.1, AC009971.1,
AC010223.1, AC010319.3, AC010325.2, AC010327.5, AC010336.1, AC010336.3, AC010487.3, AC010504.1, AC010634.1, AC010654.1, AC010735.2, AC010761.2, AC010761.6, AC010776.2, AC010913.1, AC010997.3, AC011396.1, AC011450.1, AC011466.1, AC011468.5, AC011481.1, AC011498.1, AC011500.3, AC011632.1, AC011700.1,
AC011815.1, AC011815.2, AC012150.1, AC012306.2, AC012313.7, AC012313.9, AC012368.1, AC012485.1, AC012506.2, AC012531.1, AC012564.1, AC012615.1, AC012615.5, AC012676.3, AC013394.1, AC015631.1, AC015726.2, AC015795.1, AC015802.4, AC015849.2, AC015871.4, AC015908.3, AC015912.3, AC016027.1, AC016257.1,
AC016394.2, AC016700.3, AC016738.1, AC016773.1, AC017083.1, AC017100.1, AC017104.3, AC018653.1, AC018653.3, AC018730.1, AC018766.1, AC018926.2, AC019131.1, AC019209.2, AC020558.2, AC020659.2, AC020765.2, AC020910.5, AC021016.3, AC022007.1, AC022098.2, AC022154.1, AC022182.1, AC022201.2, AC022364.1,
AC022392.1, AC022447.2, AC022558.2, AC023051.1, AC023302.1, AC023509.3, AC023790.2, AC023794.5, AC024075.1, AC024267.6, AC024575.1, AC024610.2, AC024651.2, AC025162.2, AC025262.1, AC025283.2, AC025370.1, AC025437.1, AC025580.3, AC025766.1, AC025810.1, AC026191.1, AC026202.2, AC026202.3, AC026367.3,
AC026458.2, AC026462.4, AC026471.1, AC026471.3, AC026620.1, AC026691.1, AC026740.1, AC026770.1, AC026803.2, AC027031.2, AC027287.2, AC027307.1, AC027601.4, AC027644.3, AC027801.3, AC034102.3, AC034102.6, AC037450.1, AC037459.2, AC040904.1, AC040914.1, AC044849.1, AC048341.2, AC048387.1, AC051619.4,
AC051619.6, AC053503.5, AC061961.1, AC064801.1, AC064807.3, AC064836.3, AC067750.1, AC067930.1, AC067960.1, AC068205.1, AC068205.2, AC068473.5, AC068580.1, AC068724.1, AC068790.6, AC068831.6, AC068987.2, AC069133.1, AC069148.1, AC069185.1, AC069213.1, AC072062.1, AC073046.1, AC073050.1, AC073263.2,
AC073283.2, AC073314.1, AC073389.1, AC073487.1, AC073508.3, AC073842.1, AC073842.2, AC073896.4, AC073957.1, AC074032.1, AC074044.1, AC074050.2, AC074138.1, AC074286.1, AC078802.1, AC078820.1, AC078846.1, AC079305.1, AC079305.3, AC079313.2, AC079336.1, AC079447.1, AC079834.2, AC079949.1, AC079949.2,
AC080013.5, AC080129.1, AC083843.2, AC083880.1, AC084018.1, AC084125.1, AC084357.2, AC084809.1, AC087164.1, AC087235.2, AC087280.2, AC087289.2, AC087388.1, AC087392.5, AC087501.3, AC087521.3, AC087623.2, AC087752.3, AC090115.1, AC090360.1, AC090502.2, AC090527.3, AC090607.5, AC090617.1, AC090617.2,
AC090630.1, AC090844.2, AC090912.1, AC091045.1, AC091271.1, AC091564.2, AC091965.1, AC092117.1, AC092143.2, AC092168.1, AC092171.4, AC092279.1, AC092435.1, AC092468.1, AC092535.4, AC092611.3, AC092620.2, AC092675.1, AC092720.1, AC092794.1, AC092807.3, AC092944.1, AC093152.1, AC093249.2, AC093496.1,
AC093503.1, AC093512.1, AC093903.1, AC093904.4, AC096536.2, AC096649.1, AC096734.1, AC096920.1, AC097724.1, AC098614.1, AC098850.2, AC098934.4, AC099508.1, AC099524.1, AC099541.1, AC100778.2, AC100778.3, AC100791.2, AC100793.2, AC100835.1, AC103409.1, AC103591.3, AC103724.3, AC103952.1, AC104123.1,
AC104506.1, AC104564.2, AC104564.3, AC104564.4, AC104662.2, AC104985.2, AC105020.6, AC105137.2, AC105219.2, AC106028.2, AC106028.5, AC106037.3, AC106789.1, AC106820.4, AC107373.2, AC108002.1, AC108025.1, AC108142.1, AC108693.2, AC108704.1, AC109471.1, AC110285.2, AC110285.6, AC110769.2, AC112220.2,
AC112236.2, AC112907.1, AC112907.3, AC113139.1, AC113391.2, AC113398.2, AC114271.1, AC114488.3, AC114730.1, AC114956.1, AC114956.3, AC115618.1, AC116025.2, AC116036.2, AC118553.1, AC118755.2, AC120024.1, AC120498.9, AC121338.2, AC124067.1, AC125494.1, AC126696.1, AC127002.2, AC128709.3, AC129492.2,
AC129510.1, AC130343.2, AC131211.1, AC131235.3, AC131274.4, AC132872.1, AC132872.2, AC132938.1, AC133550.3, AC133552.5, AC134043.2, AC134312.6, AC134349.1, AC134682.1, AC134772.1, AC135048.3, AC135050.5, AC135178.4, AC135371.1, AC135782.3, AC137590.2, AC137630.3, AC137834.2, AC138207.4, AC139493.2,
AC139530.1, AC145207.1, AC145207.2, AC145207.7, AC145285.3, AC145285.6, AC211433.2, AC211476.2, AC231533.1, AC233992.3, AC242426.2, AC242426.3, AC243547.2, AC243571.2, AC243585.2, AC245014.1, AC245014.3, AC245052.1, AC245140.2, ACAA1, ACAA2, ACACA, ACAD10, ACAD11, ACAD8,
ACAD9, ACADM, ACADSB, ACADVL, ACAP2, ACAP3, ACAT2, ACBD3, ACBD4, ACBD5, ACBD7, ACCS, ACD, ACE, ACER2, ACIN1, ACKR2, ACKR3, ACLY, ACO1, ACO2, ACOT11, ACOT13, ACOT2, ACOT7,
ACOT8, ACOT9, ACOX1, ACOX3, ACP1, ACP2, ACSBG2, ACSF2, ACSL1, ACSL3, ACSM1, ACSM3, ACSS2, ACSS3, ACTB, ACTG1, ACTL6A, ACTL6B, ACTL8, ACTMAP, ACTN1, ACTN1-DT, ACTN3, ACTN4, ACTR10,
ACTR1A, ACTR1B, ACTR2, ACTR3, ACTR3B, ACTR3C, ACTR5, ACTR6, ACTR8, ACVR1, ACVR1B, ACVR2A, ACVR2B, ACVR2B-AS1, ACY1, ACYP1, ACYP2, AD000671.3, ADA, ADAM10, ADAM11, ADAM12, ADAM15, ADAM17, ADAM19,
ADAM22, ADAM23, ADAM29, ADAM9, ADAMTS1, ADAMTS17, ADAMTS18, ADAMTS20, ADAMTS5, ADAMTS6, ADAMTS7P3, ADAMTSL2, ADAMTSL5, ADAR, ADARB1, ADAT1, ADAT2, ADAT3, ADCK1, ADCK2, ADCK5, ADCY3, ADCY6, ADCY6-DT, ADCY7,
ADCY9, ADD1, ADD2, ADD3, ADGRA3, ADGRB2, ADGRB3, ADGRE2, ADGRE3, ADGRG1, ADGRG7, ADGRL1, ADGRL1-AS1, ADGRL3, ADGRV1, ADH4, ADH5, ADHFE1, ADIPOR1, ADIPOR2, ADISSP, ADK, ADM, ADNP, ADNP2,
ADO, ADPGK, ADPGK-AS1, ADPRHL1, ADPRM, ADPRS, ADRA1B, ADRA2A, ADRA2B, ADRM1, ADSL, ADSS1, ADSS2, AEBP2, AEN, AF111167.1, AF111169.2, AF129075.2, AF129408.1, AF213884.3, AFAP1, AFAP1-AS1, AFDN, AFF1, AFF4,
AFF4-DT, AFG1L, AFG2A, AFG2B, AFG3L1P, AFG3L2, AFMID, AFTPH, AGA, AGAP1, AGAP2, AGAP3, AGBL2, AGBL3, AGBL4, AGER, AGFG2, AGGF1, AGK, AGK-DT, AGL, AGO1, AGO2, AGO3, AGPAT1,
AGPAT2, AGPAT3, AGPAT4, AGPAT5, AGPS, AGPS-DT, AHCTF1, AHCY, AHCYL1, AHCYL2, AHDC1, AHI1, AHI1-DT, AHSA1, AHSA2P, AIDA, AIF1L, AIFM1, AIFM2, AIG1, AIMP1, AIMP2, AIRIM, AJUBA, AK1,
AK2, AK3, AK4, AK5, AK6, AK7, AK9, AKAP1, AKAP1-DT, AKAP10, AKAP11, AKAP17A, AKAP2, AKAP3, AKAP6, AKAP8, AKAP8L, AKAP9, AKIP1, AKIRIN1, AKIRIN2, AKNAD1, AKR1A1, AKR1B1, AKR1D1,
AKR7A2, AKT1, AKT1S1, AKT2, AKT3, AKTIP, AL008635.1, AL020996.1, AL020997.2, AL021707.3, AL021707.4, AL021707.5, AL021878.2, AL022157.1, AL022313.2, AL023653.1, AL023803.3, AL023806.1, AL023881.1, AL031432.3, AL031665.2, AL031848.1, AL031985.3, AL033384.1, AL033504.1,
AL033528.2, AL034428.1, AL034548.1, AL035427.1, AL035701.1, AL049597.2, AL049648.1, AL049780.2, AL049795.2, AL049796.1, AL050403.2, AL080276.2, AL109614.1, AL109811.4, AL109945.1, AL110115.2, AL117332.1, AL117335.1, AL118558.3, AL121672.1, AL121906.1, AL121944.1, AL122023.1, AL132642.1, AL132857.1,
AL133243.2, AL133268.3, AL133330.1, AL133346.1, AL133372.2, AL133396.2, AL133453.1, AL133551.1, AL135905.1, AL136172.1, AL136181.1, AL136301.1, AL136309.4, AL137009.1, AL137060.3, AL137802.2, AL137856.1, AL138762.1, AL138831.1, AL138831.2, AL138885.2, AL138895.1, AL138900.1, AL139035.1, AL139099.4,
AL139193.1, AL139246.5, AL139383.1, AL139384.2, AL139412.1, AL157392.5, AL157414.1, AL157888.1, AL158152.2, AL158211.3, AL158835.2, AL160262.1, AL160290.1, AL160291.1, AL160313.1, AL161668.1, AL161729.1, AL161729.2, AL161756.1, AL161937.1, AL161938.1, AL162171.1, AL162231.2, AL162258.2, AL162386.2,
AL162391.1, AL162400.1, AL162497.1, AL162582.1, AL162713.1, AL163974.1, AL353615.1, AL353651.1, AL353708.1, AL353708.3, AL353771.1, AL353801.3, AL353803.4, AL354707.1, AL354811.1, AL354824.1, AL354892.1, AL355075.4, AL355297.2, AL355297.3, AL355306.2, AL355472.2, AL355483.2, AL355483.3, AL355490.2,
AL356414.1, AL356441.1, AL356488.2, AL356966.1, AL357078.1, AL357314.1, AL357518.1, AL358472.4, AL358790.1, AL358933.1, AL359182.1, AL359232.1, AL359317.1, AL359710.1, AL359711.2, AL359878.1, AL360012.1, AL360182.2, AL360268.1, AL360270.3, AL365295.1, AL365436.2, AL391069.3, AL391704.1, AL391704.2,
AL392046.1, AL392172.1, AL445309.1, AL445490.1, AL445645.1, AL449266.1, AL451069.2, AL451085.1, AL512380.2, AL512598.1, AL512604.3, AL512625.2, AL512785.1, AL513211.1, AL513314.1, AL513320.1, AL513327.3, AL513534.2, AL583722.1, AL583722.2, AL589642.1, AL589923.1, AL590705.1, AL590787.1, AL592071.1,
AL592146.1, AL592166.1, AL592424.1, AL596094.1, AL606834.2, AL627171.1, AL627230.2, AL627230.4, AL645924.1, AL645941.1, AL662844.4, AL663074.1, AL671710.1, AL672277.1, AL683887.1, AL691403.2, AL731577.2, AL732314.6, ALAS1, ALCAM, ALDH18A1, ALDH1B1, ALDH2, ALDH3A1, ALDH3B1,
ALDH4A1, ALDH5A1, ALDH6A1, ALDH7A1, ALDOA, ALG1, ALG10, ALG10B, ALG12, ALG13, ALG14, ALG1L2, ALG2, ALG3, ALG5, ALG6, ALG8, ALG9, ALK, ALKBH1, ALKBH2, ALKBH3, ALKBH3-AS1, ALKBH4, ALKBH5,
ALKBH6, ALKBH7, ALMS1, ALOX15, ALOX5, ALOXE3, ALPK1, ALPL, ALS2, ALX3, ALYREF, AMACR, AMBP, AMBRA1, AMD1, AMDHD1, AMDHD2, AMER2, AMFR, AMIGO1, AMIGO2, AMIGO3, AMMECR1, AMMECR1L, AMN1,
AMOT, AMOTL1, AMOTL2, AMPD2, AMPD3, AMY2B, AMZ2, AMZ2P1, ANAPC1, ANAPC10, ANAPC11, ANAPC13, ANAPC15, ANAPC16, ANAPC2, ANAPC4, ANAPC5, ANAPC7, ANG, ANGEL1, ANGEL2, ANGPT1, ANGPTL6, ANK1, ANKAR,
ANKEF1, ANKFY1, ANKH, ANKIB1, ANKLE2, ANKMY1, ANKMY2, ANKRA2, ANKRD10, ANKRD11, ANKRD11-AS2, ANKRD12, ANKRD13A, ANKRD13B, ANKRD13C, ANKRD13C-DT, ANKRD13D, ANKRD16, ANKRD17, ANKRD17-DT, ANKRD18B, ANKRD20A3P, ANKRD23, ANKRD24, ANKRD27,
ANKRD28, ANKRD31, ANKRD33B, ANKRD33BP1, ANKRD34A, ANKRD34C, ANKRD35, ANKRD36, ANKRD36B, ANKRD36C, ANKRD37, ANKRD39, ANKRD40, ANKRD42, ANKRD42-DT, ANKRD44, ANKRD46, ANKRD49, ANKRD50, ANKRD53, ANKRD54, ANKRD55, ANKRD65, ANKRD9, ANKS1A,
ANKS3, ANKS6, ANKUB1, ANKZF1, ANLN, ANO1, ANO10, ANO6, ANO7, ANO8, ANO9, ANP32A, ANP32B, ANP32D, ANP32E, ANTKMT, ANTXR2, ANXA11, ANXA2, ANXA2R, ANXA2R-AS1, ANXA4, ANXA6, ANXA7, ANXA9,
AOPEP, AP000347.2, AP000350.5, AP000692.2, AP000697.1, AP000755.2, AP000769.2, AP000781.1, AP000892.1, AP000894.4, AP000911.1, AP000936.1, AP001046.1, AP001062.2, AP001063.1, AP001107.2, AP001107.5, AP001160.2, AP001160.3, AP001172.2, AP001178.1, AP001267.1, AP001267.2, AP001269.4, AP001372.1,
AP001412.1, AP001432.1, AP001437.1, AP001453.1, AP001619.1, AP002360.2, AP003068.3, AP003396.3, AP003419.2, AP003498.1, AP003680.1, AP004609.1, AP004609.3, AP005329.3, AP006219.1, AP006287.2, AP006621.1, AP006623.1, AP1AR, AP1B1, AP1G1, AP1G2, AP1M1, AP1S1, AP1S2,
AP1S3, AP2A1, AP2A2, AP2B1, AP2M1, AP2S1, AP3B2, AP3D1, AP3M1, AP3M2, AP3S1, AP3S2, AP4B1, AP4E1, AP4M1, AP4S1, AP5M1, AP5S1, AP5Z1, APAF1, APBA1, APBA2, APBA3, APBB1, APBB2,
APBB3, APC, APC2, APCDD1L-DT, APEH, APEX1, APEX2, APH1A, APH1B, API5, APIP, APLN, APLP1, APMAP, APOBEC3A, APOL2, APOL3, APOLD1, APOO, APOOL, APP, APP-DT, APPBP2, APPL2, APRT,
APTR, APTX, AQP3, AQP4, AQR, ARAF, ARAP1, ARB2A, ARC, ARCN1, AREL1, ARF1, ARF3, ARF4, ARF5, ARF6, ARFGAP1, ARFGAP2, ARFGAP3, ARFGEF1, ARFGEF1-DT, ARFGEF2, ARFIP1, ARFIP2, ARFRP1,
ARG2, ARGLU1, ARHGAP1, ARHGAP10, ARHGAP11A, ARHGAP11B-DT, ARHGAP12, ARHGAP15, ARHGAP17, ARHGAP18, ARHGAP19, ARHGAP19-SLIT1, ARHGAP21, ARHGAP22, ARHGAP25, ARHGAP26, ARHGAP27, ARHGAP28, ARHGAP29, ARHGAP31-AS1, ARHGAP32, ARHGAP33, ARHGAP4, ARHGAP40, ARHGAP44,
ARHGAP44-AS1, ARHGAP45, ARHGAP5, ARHGAP6, ARHGAP8, ARHGAP9, ARHGDIA, ARHGDIG, ARHGEF1, ARHGEF11, ARHGEF12, ARHGEF17, ARHGEF18, ARHGEF19, ARHGEF2, ARHGEF2-AS2, ARHGEF25, ARHGEF28, ARHGEF3, ARHGEF37, ARHGEF38, ARHGEF39, ARHGEF6, ARHGEF7, ARHGEF9,
ARID1A, ARID1B, ARID2, ARID3A, ARID3B, ARID4A, ARIH1, ARIH2, ARK2C, ARK2N, ARL1, ARL10, ARL14EP, ARL15, ARL16, ARL17A, ARL17B, ARL2, ARL2-SNX15, ARL2BP, ARL3, ARL4A, ARL5A, ARL5B, ARL6,
ARL6IP1, ARL6IP4, ARL6IP6, ARL8B, ARLNC1, ARMC1, ARMC10, ARMC5, ARMC6, ARMC7, ARMC8, ARMCX4, ARMCX5, ARMCX5-GPRASP2, ARMH1, ARMH3, ARMH4, ARNT, ARNT2, ARNT2-DT, ARPC1A, ARPC1B, ARPC2, ARPC3, ARPC4,
ARPC4-TTLL3, ARPC5, ARPC5L, ARPIN, ARPIN-AP3S2, ARPP19, ARPP21, ARRB1, ARRB2, ARRDC2, ARRDC3, ARRDC3-AS1, ARRDC4, ARSA, ARSF, ARSG, ARSK, ARSL, ART5, ARV1, ARVCF, ARX, ASAH1, ASAH2B, ASAP1,
ASAP2, ASB1, ASB16-AS1, ASB6, ASCC1, ASCC2, ASCC3, ASF1A, ASF1B, ASH1L, ASH2L, ASIC4, ASNS, ASNSD1, ASPH, ASPHD1, ASPHD2, ASPM, ASPNAT, ASPSCR1, ASS1, ASTE1, ASTILCS, ASTL, ASTN2,
ASXL1, ASXL2, ASXL3, ATAD1, ATAD2, ATAD2B, ATAD3A, ATAD3B, ATAD3C, ATAD5, ATAT1, ATE1, ATF1, ATF3, ATF4, ATF5, ATF6, ATF6-DT, ATF6B, ATF7, ATF7-NPFF, ATF7IP, ATG10, ATG101, ATG12,
ATG13, ATG14, ATG16L1, ATG16L2, ATG2A, ATG3, ATG4A, ATG4B, ATG4C, ATG5, ATG7, ATG9A, ATG9B, ATIC, ATL1, ATL2, ATL3, ATM, ATMIN, ATN1, ATOH1, ATOSA, ATOSB, ATOX1, ATP10B,
ATP10D, ATP11A, ATP11C, ATP12A, ATP13A1, ATP13A4, ATP1A1, ATP1A1-AS1, ATP1A3, ATP1B3, ATP23, ATP2A1-AS1, ATP2A2, ATP2A3, ATP2B1, ATP2B2, ATP2B3, ATP2B4, ATP5F1A, ATP5F1B, ATP5F1C, ATP5F1D, ATP5F1E, ATP5MC1, ATP5MC2,
ATP5MC3, ATP5ME, ATP5MF, ATP5MF-PTCD1, ATP5MG, ATP5MJ, ATP5MK, ATP5PB, ATP5PD, ATP5PF, ATP5PO, ATP6AP1, ATP6AP1-DT, ATP6V0A1, ATP6V0A2, ATP6V0B, ATP6V0C, ATP6V0D1, ATP6V0D1-DT, ATP6V0E1, ATP6V0E2, ATP6V0E2-AS1, ATP6V1A, ATP6V1B1-AS1, ATP6V1B2,
ATP6V1D, ATP6V1E1, ATP6V1E2, ATP6V1G1, ATP6V1G2, ATP6V1G2-DDX39B, ATP6V1H, ATP7A, ATP8B1-AS1, ATP8B2, ATP8B4, ATP8B4-AS1, ATP9B, ATPAF1, ATPAF2, ATPSCKMT, ATR, ATRAID, ATRNL1, ATRX, ATXN10, ATXN1L, ATXN2, ATXN2-AS, ATXN2L,
ATXN3, ATXN7, ATXN7L1, ATXN7L2, ATXN7L3, ATXN7L3B, AUH, AUNIP, AUP1, AURKA, AURKAIP1, AURKB, AUTS2, AVIL, AVL9, AXIN2, AZI2, AZIN1, AZIN2, B2M, B3GALNT2, B3GALT2, B3GALT4, B3GALT5-AS1, B3GALT9,
B3GAT3, B3GNT2, B3GNT4, B4GALNT1, B4GALNT3, B4GALT1, B4GALT2, B4GALT3, B4GALT4, B4GALT5, B4GALT6, B4GALT7, B4GAT1, B4GAT1-DT, B9D1, BAALC, BABAM2, BACC1, BACE1, BACH2, BAD, BAG1, BAG2, BAG3, BAG4,
BAG5, BAG6, BAHCC1, BAHD1, BAIAP2, BAIAP2-DT, BAIAP3, BAK1, BANF1, BANK1, BANP, BAP1, BARHL2, BATF3, BAX, BAZ1A, BAZ1A-AS1, BAZ1B, BAZ2A, BAZ2B, BBC3, BBIP1, BBLN, BBOF1, BBS1,
BBS10, BBS2, BBS4, BBS5, BBS9, BBX, BCAP29, BCAP31, BCAR1, BCAR3, BCAS2, BCAS3, BCAT1, BCAT2, BCCIP, BCDIN3D, BCDIN3D-AS1, BCKDHA, BCKDHB, BCKDK, BCL10, BCL11A, BCL11B, BCL2, BCL2L1,
BCL2L11, BCL2L12, BCL2L13, BCL2L2, BCL2L2-PABPN1, BCL3, BCL7B, BCL7C, BCL9, BCL9L, BCLAF1, BCO1, BCOR, BCORL1, BCRP2, BCS1L, BDH1, BDNF, BDNF-AS, BDP1, BECN1, BEGAIN, BEND3, BEND5, BEND6,
BEST1, BEST3, BET1, BET1L, BEX1, BEX3, BEX4, BFAR, BFSP1, BHLHA15, BHLHE40, BHLHE40-AS1, BICD1, BICD2, BICDL1, BICRA, BICRA-AS2, BICRAL, BID, BIN3, BIRC2, BIRC3, BIRC5, BIRC6, BIVM,
BKGD, BLCAP, BLM, BLMH, BLOC1S1, BLOC1S2, BLOC1S3, BLOC1S4, BLOC1S5, BLOC1S5-TXNDC5, BLOC1S6, BLTP2, BLTP3B, BLTP3B-DT, BLVRB, BLZF1, BMAL1, BMERB1, BMF, BMI1, BMP2K, BMP2K-DT, BMP4, BMP7, BMP8A,
BMP8B, BMPER, BMPR1B, BMPR2, BMS1, BMS1P1, BMS1P4, BMS1P4-AGAP5, BNC2, BNIP1, BNIP2, BNIP3, BNIP3L, BNIP3P47, BOC, BOD1, BOD1L1, BOLA1, BOLA3, BOP1, BORA, BORCS5, BORCS7, BORCS8, BPGM,
BPHL, BPNT2, BPTF, BRAF, BRAP, BRAT1, BRCA1, BRCA2, BRCC3, BRD1, BRD10, BRD2, BRD3, BRD3OS, BRD4, BRD7, BRD8, BRD9, BRF1, BRF2, BRI3, BRI3BP, BRINP1, BRINP3, BRINP3-DT,
BRIP1, BRIX1, BRK1, BRME1, BRMS1, BRMS1L, BROX, BRPF1, BRPF3, BRSK1, BRSK2, BRWD1, BRWD3, BSCL2, BSDC1, BSG, BSN, BSN-DT, BTAF1, BTBD1, BTBD10, BTBD2, BTBD3, BTBD7, BTBD9,
BTD, BTF3, BTF3L4, BTG1, BTG2, BTG2-DT, BTG3-AS1, BTK, BTN3A1, BTN3A3, BTNL12P, BTRC, BUB1, BUB1B, BUB3, BUD13, BUD13-DT, BUD23, BUD31, BX255925.1, BX284656.2, BX284668.6, BX322557.1, BX323046.1, BX640514.1,
BYSL, BZW1, BZW1-AS1, BZW2, C10orf143, C10orf88, C10orf88B, C10orf90, C10orf95-AS1, C11orf24, C11orf58, C11orf68, C11orf71, C11orf96, C11orf98, C12orf43, C12orf60, C12orf75, C12orf76, C14orf119, C14orf39, C14orf93, C15orf40, C15orf61, C15orf62,
C16orf46, C16orf86, C16orf95, C16orf95-DT, C17orf100, C17orf107, C17orf113, C17orf114, C17orf58, C17orf67, C17orf75, C18orf32, C18orf54, C19orf12, C19orf25, C19orf38, C19orf44, C19orf47, C19orf48P, C19orf53, C19orf73, C1D, C1GALT1, C1GALT1C1, C1orf122,
C1orf159, C1orf174, C1orf198, C1orf21, C1orf21-DT, C1orf35, C1orf52, C1orf53, C1orf56, C1orf74, C1QBP, C1QL1, C1QTNF2, C1QTNF3, C1QTNF6, C1QTNF7, C1QTNF7-AS1, C1RL, C1RL-AS1, C2, C20orf204, C20orf96, C21orf58, C21orf91, C22orf23,
C22orf39, C22orf46P, C2CD2L, C2CD3, C2CD4A, C2CD5, C2orf15, C2orf42, C2orf68, C2orf69, C2orf76, C2orf92, C3orf18, C3orf38, C3orf52, C3orf80, C4orf33, C4orf36, C4orf46, C5orf15, C5orf22, C5orf24, C5orf34, C5orf63, C6orf120,
C6orf136, C6orf141, C6orf163, C6orf47, C6orf52, C6orf58, C6orf62, C6orf89, C7orf25, C7orf33, C8G, C8orf33, C8orf44, C8orf76, C8orf82, C8orf88, C9orf163, C9orf40, C9orf43, C9orf50, C9orf57, C9orf72, C9orf85, CA11, CA12,
CA13, CA5BP1, CA9, CAAP1, CAB39L, CABIN1, CABLES1, CABLES2, CABP1, CABP1-DT, CABP7, CABYR, CACFD1, CACHD1, CACNA1A, CACNA1D, CACNA1H, CACNA2D4, CACNB1, CACNB2, CACNB3, CACNG2, CACTIN, CACTIN-AS1, CACUL1,
CACYBP, CAD, CADM1, CADM3, CADM4, CADPS, CAGE1, CALB1, CALCOCO1, CALCOCO2, CALCP, CALHM2, CALHM6, CALM1, CALM2, CALM3, CALN1, CALR, CALR3, CALU, CAMK2B, CAMK2D, CAMK2G, CAMK2N1, CAMK2N2,
CAMK4, CAMKK1, CAMKK2, CAMKMT, CAMKV, CAMLG, CAMSAP1, CAMSAP2, CAMSAP3, CAMTA1, CAMTA2, CAND1, CAND2, CANT1, CANX, CAP1, CAP1P2, CAPG, CAPN1, CAPN1-AS1, CAPN10, CAPN15, CAPN7, CAPNS1, CAPRIN1,
CAPS2, CAPZA1, CAPZA2, CAPZB, CARD14, CARD8, CARF, CARHSP1, CARHSP1-DT, CARM1, CARMIL1, CARMIL2, CARMIL3, CARNMT1, CARS1, CARS2, CASC2, CASC3, CASD1, CASK, CASKIN2, CASP2, CASP3, CASP6, CASP7,
CASP8AP2, CASP9, CAST, CASTOR1, CASTOR3P, CASZ1, CATSPER2P1, CATSPERD, CATSPERE, CATSPERG, CATSPERQ, CBFA2T2, CBFA2T3, CBFB, CBL, CBLB, CBLL1, CBLL1-AS1, CBLN3, CBX1, CBX2, CBX3, CBX3P2, CBX4, CBX5,
CBX6, CBX7, CBX8, CBY1, CC2D1A, CC2D1B, CC2D2A, CC2D2B, CCAR1, CCAR2, CCDC102A, CCDC102B, CCDC106, CCDC107, CCDC110, CCDC112, CCDC117, CCDC12, CCDC121, CCDC122, CCDC124, CCDC125, CCDC126, CCDC127, CCDC13,
CCDC134, CCDC136, CCDC137, CCDC138, CCDC14, CCDC142, CCDC146, CCDC148, CCDC15, CCDC157, CCDC159, CCDC163, CCDC167, CCDC169, CCDC169-SOHLH2, CCDC171, CCDC174, CCDC175, CCDC18, CCDC181, CCDC183, CCDC183-AS1, CCDC186, CCDC191, CCDC22,
CCDC24, CCDC25, CCDC28B, CCDC32, CCDC33, CCDC34, CCDC38, CCDC39-AS1, CCDC40, CCDC47, CCDC51, CCDC57, CCDC59, CCDC6, CCDC61, CCDC62, CCDC66, CCDC7, CCDC71, CCDC71L, CCDC77, CCDC78, CCDC82, CCDC83, CCDC85C,
CCDC86, CCDC87, CCDC88A, CCDC88B, CCDC88C, CCDC88C-DT, CCDC9, CCDC90B, CCDC91, CCDC92, CCDC92B, CCDC97, CCDC9B, CCER2, CCHCR1, CCL24, CCM2, CCM2L, CCN1, CCNA2, CCNB1, CCNB1IP1, CCNB3, CCNC, CCND3,
CCNDBP1, CCNE1, CCNE2, CCNF, CCNG1, CCNG2, CCNH, CCNI, CCNI2, CCNJ, CCNJL, CCNK, CCNL1, CCNL2, CCNO, CCNO-DT, CCNQ, CCNT1, CCNT2, CCNY, CCNYL1, CCP110, CCPG1, CCR10, CCS,
CCSAP, CCSER1, CCT2, CCT3, CCT4, CCT5, CCT5P2, CCT6A, CCT6B, CCT6P1, CCT6P3, CCT7, CCT8, CCZ1, CCZ1B, CCZ1P1, CD101-AS1, CD151, CD163L1, CD164, CD200, CD24, CD247, CD27-AS1, CD2AP,
CD2BP2, CD320, CD37, CD44, CD47, CD55, CD58, CD59, CD63, CD63-AS1, CD81, CD81-AS1, CD82, CD86, CD9, CD99, CD99L2, CD99P1, CDADC1, CDAN1, CDC123, CDC14A, CDC16, CDC20, CDC20-DT,
CDC23, CDC25A, CDC25B, CDC25C, CDC26, CDC27, CDC34, CDC37, CDC37L1, CDC37L1-DT, CDC40, CDC42, CDC42BPA, CDC42BPG, CDC42EP4, CDC42SE1, CDC42SE2, CDC45, CDC50A, CDC5L, CDC6, CDC7, CDC73, CDCA2, CDCA3,
CDCA4, CDCA5, CDCA7, CDCA7L, CDCA8, CDH1, CDH11, CDH13-AS2, CDH15, CDH18, CDH2, CDH20, CDH22, CDH23, CDH23-AS1, CDH24, CDH3, CDHR2, CDHR3, CDHR4, CDIN1, CDIP1, CDIPT, CDIPTOSP, CDK1,
CDK10, CDK11A, CDK11B, CDK12, CDK13, CDK14, CDK16, CDK17, CDK18, CDK19, CDK20, CDK2AP1, CDK2AP2, CDK3, CDK4, CDK4P1, CDK5, CDK5R1, CDK5R2, CDK5RAP1, CDK5RAP2, CDK5RAP3, CDK6, CDK6-AS1, CDK7,
CDK8, CDK9, CDKAL1, CDKL2, CDKL3, CDKL5, CDKN1B, CDKN1C, CDKN2AIP, CDKN2C, CDKN2D, CDKN3, CDNF, CDON, CDR2, CDR2-DT, CDS1, CDS2, CDT1, CDV3, CDX2, CDYL, CDYL-AS1, CEBPA, CEBPA-DT,
CEBPB-AS1, CEBPD, CEBPG, CEBPZ, CEBPZOS, CECR2, CELF1, CELF2, CELF4, CELF6, CELSR1, CELSR2, CELSR3, CEMP1, CENATAC, CENPA, CENPB, CENPBD1P, CENPC, CENPF, CENPH, CENPI, CENPK, CENPL, CENPM,
CENPN, CENPO, CENPP, CENPQ, CENPS, CENPS-CORT, CENPT, CENPU, CENPV, CENPX, CEP104, CEP112, CEP120, CEP126, CEP131, CEP135, CEP15, CEP152, CEP162, CEP164, CEP170, CEP170B, CEP19, CEP192, CEP192P1,
CEP20, CEP250, CEP290, CEP295, CEP350, CEP41, CEP43, CEP44, CEP57, CEP57L1, CEP63, CEP68, CEP70, CEP72, CEP76, CEP78, CEP83, CEP83-DT, CEP85, CEP85L, CEP89, CEP95, CEPT1, CERCAM, CERK,
CERKL, CERS5, CERS6, CERT1, CES2, CES5A, CETN2, CETN3, CETN3-AS1, CFAP107, CFAP119, CFAP144, CFAP184, CFAP20, CFAP20DC, CFAP20DC-AS1, CFAP210, CFAP221, CFAP251, CFAP263, CFAP276, CFAP298, CFAP298-TCP10L, CFAP410, CFAP418,
CFAP418-AS1, CFAP43, CFAP52, CFAP54, CFAP57, CFAP61, CFAP65-AS1, CFAP68, CFAP73, CFAP92, CFAP96, CFAP97, CFAP99, CFB, CFDP1, CFHR4, CFL1, CFL1P1, CFL2, CFLAR, CFLAR-AS1, CGB7, CGGBP1, CGN, CGNL1,
CGRRF1, CHAC1, CHAC2, CHAF1A, CHAF1B, CHAMP1, CHCHD1, CHCHD10, CHCHD2, CHCHD3, CHCHD4, CHCHD5, CHCHD6, CHCHD7, CHCT1, CHD1L, CHD2, CHD3, CHD4, CHD6, CHD7, CHD8, CHD9, CHDH, CHEK1,
CHEK2, CHERP, CHFR, CHGA, CHGB, CHIC1, CHID1, CHIT1, CHKA, CHKB, CHKB-DT, CHLSN, CHM, CHML, CHMP1A, CHMP1B, CHMP2A, CHMP2B, CHMP3, CHMP4A, CHMP4B, CHMP4C, CHMP5, CHMP6, CHMP7,
CHN1, CHN2, CHODL, CHP1, CHPF, CHRAC1, CHRDL2, CHRM1, CHRNA4, CHRNA5, CHRNB1, CHRNB2, CHROMR, CHST10, CHST11, CHST12, CHST14, CHST3, CHST7, CHSY1, CHTF18, CHTF8, CHTOP, CHUK, CHURC1,
CHURC1-FNTB, CIAO1, CIAO2A, CIAO2B, CIAO3, CIAPIN1, CIART, CIB1, CIB4, CIBAR1, CIBAR1-DT, CIC, CIDEB, CIDECP1, CILK1, CIMIP2C, CINP, CIP2A, CIPC, CIRBP, CIRBP-AS1, CIRSR, CISD1, CISD2, CISD3,
CISH, CITED2, CIZ1, CKAP2, CKAP2-DT, CKAP2L, CKAP5, CKB, CKLF, CKLF-CMTM1, CKMT1B, CKMT2, CKMT2-AS1, CKS1B, CKS2, CLASP1, CLASP2, CLASRP, CLBA1, CLCA4, CLCC1, CLCN3, CLCN5, CLCN6, CLCN7,
CLDN17, CLDN4, CLDN6, CLDN9, CLDND1, CLDND2, CLEC16A, CLEC18C, CLEC9A, CLHC1, CLIC1, CLIC4, CLIP2, CLIP4, CLK1, CLK2, CLK3, CLK4, CLN3, CLN5, CLN6, CLN8, CLN8-AS1, CLNS1A, CLOCK,
CLP1, CLPB, CLPP, CLPSL2, CLPTM1, CLPTM1L, CLPX, CLSPN, CLSTN3, CLTA, CLTC, CLTCL1, CLUH, CLUHP3, CLUL1, CLVS2, CLYBL, CMAS, CMC2, CMC4, CMIP, CMKLR2, CMPK2, CMTM3, CMTM4,
CMTR1, CMTR2, CNBD2, CNBP, CNDP2, CNEP1R1, CNGA4, CNIH1, CNIH2, CNIH3, CNIH3-AS2, CNIH4, CNKSR2, CNKSR3, CNN3, CNNM2, CNNM3, CNNM4, CNOT1, CNOT10, CNOT11, CNOT12, CNOT2, CNOT3, CNOT4,
CNOT6, CNOT6L, CNOT7, CNOT8, CNOT9, CNP, CNPPD1, CNPY1, CNPY2, CNPY3, CNPY4, CNR1, CNST, CNTLN, CNTN2, CNTN5, CNTNAP1, CNTNAP2, CNTRL, CNTROB, COA1, COA4, COA5, COA6, COA6-AS1,
COA7, COA8, COASY, COBLL1, COCH, COG1, COG2, COG3, COG4, COG5, COG7, COG8, COIL, COL16A1, COL17A1, COL1A1, COL25A1, COL25A1-DT, COL2A1, COL6A1, COL6A4P1, COL7A1, COL8A1, COL9A2, COLEC11,
COLGALT1, COMMD1, COMMD10, COMMD2, COMMD3, COMMD3-BMI1, COMMD4, COMMD5, COMMD6, COMMD7, COMMD8, COMMD9, COMT, COMTD1, COP1, COPA, COPB1, COPB2, COPB2-DT, COPE, COPG1, COPG2, COPS2, COPS3, COPS4,
COPS5, COPS6, COPS7A, COPS7B, COPS8, COPS8-DT, COPS9, COPZ1, COPZ2, COQ10A, COQ2, COQ3, COQ4, COQ5, COQ6, COQ7, COQ7-DT, COQ8A, COQ8B, COQ9, CORO1B, CORO1C, CORO2A, CORO2B, CORO6,
CORO7, CORO7-PAM16, COTL1, COX10, COX10-DT, COX11, COX14, COX15, COX16, COX17, COX18, COX19, COX20, COX4I1, COX5A, COX6A1, COX6B1, COX6C, COX6CP15, COX6CP5, COX7A2, COX7A2L, COX7B, COX7C, COX8A,
COXFA4, COXFA4L2, CPAP, CPB2-AS1, CPE, CPEB2, CPEB2-DT, CPEB3, CPEB4, CPLANE2, CPLX2, CPNE1, CPNE2, CPNE3, CPNE5, CPNE8, CPOX, CPPED1, CPQ, CPS1, CPSF1, CPSF2, CPSF3, CPSF4, CPSF6,
CPSF7, CPT1B, CPT2, CPZ, CRABP1, CRACD, CRACDL, CRACR2A, CRACR2B, CRADD, CRAMP1, CRAT, CRB1, CRB3, CRBN, CRCP, CREB1, CREB3, CREB3L2, CREB3L4, CREB5, CREBBP, CREBL2, CREBRF, CREBZF,
CRELD1, CRELD2, CREM, CRHR1, CRIP2, CRIPT, CRK, CRKL, CRLF3, CRLS1, CRMP1, CRNKL1, CROCCP2, CROCCP3, CRTAC1, CRTAP, CRTC1, CRTC2, CRTC3, CRTC3-AS1, CRY1, CRY2, CRYBA2, CRYBB2, CRYBB2P1,
CRYBG2, CRYBG3, CRYL1, CRYM, CRYZ, CRYZL1, CS, CSAD, CSAG1, CSAG4, CSDE1, CSE1L-DT, CSGALNACT1, CSGALNACT2, CSK, CSKMT, CSNK1A1, CSNK1D, CSNK1E, CSNK1G1, CSNK1G2, CSNK1G3, CSNK2A1, CSNK2B, CSPP1
